phenylalanine transport
Canis lupus familiaris, Gene Ontology annotations

The directed movement of phenylalanine, 2-amino-3-phenylpropanoic acid, into, out of or within a cell, or between cells, by means of some agent such as a transporter or pore.

Identifier: GO:0015823
Parent terms: is a carboxylic acid transport; is a nitrogen compound transport
Aspect: biological process
Evidence codes: IBA biological aspect of ancestor; IEA electronic annotation

Genes annotated directly (1):
- SLC3A2 (solute carrier family 3 member 2): involved in, IBA; IEA

Genes annotated directly: involved in, IEA (4):
SLC43A2, SLC7A5, SLCO3A1, SLC16A10
